Organism: Homo sapiens
Source: CellMarker 2.0
Tissue: Subplate
Condition: normal

Marker genes (3):
- CRYM (crystallin mu): experiment (PMID 34161264)
- HS3ST4 (heparan sulfate-glucosamine 3-sulfotransferase 4): experiment (PMID 34161264)
- WNT7B (Wnt family member 7B): experiment (PMID 34161264)

Cell type: Subplate cell, Subplate
Papers: Early role for a Na +,K +-ATPase ( ATP1A3) in brain development. Proceedings of the National Academy of Sciences of the United States of America 2021 (PMID 34161264)
